# Peters anomaly

Organism: Mus musculus
Source: Rat Genome Database disease ontology annotations
Evidence codes: IAGP association of genotype and phenotype; ISO sequence orthology

A corneal disease characterized by a central corneal leukoma and absence of the posterior corneal stroma and Descemet membrane that has material basis in mutation in the PAX6 gene on chromosome 11p13, the PITX2 gene on chromosome 4q25, the CYP1B1 gene on chromosome 2p22.2, or the FOXC1 gene on chromosome 6p25.3.

Genes annotated directly (15):
- Arhgap35 (Rho GTPase activating protein 35): ISO from ClinVar PMID:25741868
- Bcor (BCL6 interacting corepressor): ISO from ClinVar
- Bmp4 (bone morphogenetic protein 4): ISO from ClinVar PMID:25741868
- Caprin2 (caprin family member 2): IAGP from MouseDO
- Col4a1 (collagen, type IV, alpha 1): ISO from ClinVar PMID:17078022
- Cyp1b1 (cytochrome P450, family 1, subfamily b, polypeptide 1): ISO from ClinVar PMID:10655546; ISO PMID:15621878
- Dab1 (disabled 1): ISO from ClinVar PMID:26893459
- Ephb2 (Eph receptor B2): ISO from ClinVar PMID:26893459
- Fat1 (FAT atypical cadherin 1): ISO from ClinVar PMID:26893459
- Fat4 (FAT atypical cadherin 4): ISO from ClinVar PMID:26893459
- Pax6 (paired box 6): IAGP from MouseDO; IAGP PMID:19345209; ISO from CTD; 1 more
- Pitrm1 (pitrilysin metallepetidase 1): ISO from ClinVar PMID:25741868
- Pitx2 (paired-like homeodomain transcription factor 2): ISO from ClinVar PMID:15378534
- Prpf8 (pre-mRNA processing factor 8): ISO from ClinVar PMID:26893459
- Rarg (retinoic acid receptor, gamma): ISO from ClinVar PMID:26893459

Further genes annotated to more specific terms (1):
B3glct

Identifier: DOID:0060673
Parent terms: is a anterior segment dysgenesis 5; is a Corneal Opacity
Child terms with annotated genes: Peters plus syndrome (1)
